intraciliary transport particle
Mus musculus, Gene Ontology annotations

A nonmembrane-bound oligomeric protein complex that participates in bidirectional transport of molecules (cargo) along axonemal microtubules.

Identifier: GO:0030990
Synonyms: intraflagellar transport complex; intraflagellar transport particle
Parent terms: is a protein-containing complex
Child terms with annotated genes: intraciliary transport particle A (21); intraciliary transport particle B (20)
Aspect: cellular component
Evidence codes: IBA biological aspect of ancestor

Genes annotated directly (1):
- Ift20 (intraflagellar transport 20): part of, IBA

Further genes annotated to more specific terms (26):
- Ift38 (intraflagellar transport 38)
- Ift74 (intraflagellar transport 74)
- Ift70b (intraflagellar transport 70B)
- Ift81 (intraflagellar transport 81)
- Ubxn10 (UBX domain protein 10)
- Ift80 (intraflagellar transport 80)
- Rabl2 (RAB, member RAS oncogene family-like 2)
- Wdr19 (WD repeat domain 19)
- Ift70a2 (intraflagellar transport 70A2)
- Ttc21b (tetratricopeptide repeat domain 21B)
- Ift57 (intraflagellar transport 57)
- Ift25 (intraflagellar transport 25)
- Ift46 (intraflagellar transport 46)
- Ift22 (intraflagellar transport 22)
- Ift43 (intraflagellar transport 43)
- Ift122 (intraflagellar transport 122)
- Ift70a1 (intraflagellar transport 70A1)
- Ift52 (intraflagellar transport 52)
- Ift140 (intraflagellar transport 140)
- Ift27 (intraflagellar transport 27)
- Ift88 (intraflagellar transport 88)
- Ift56 (intraflagellar transport 56)
- Ift172 (intraflagellar transport 172)
- Ift54 (intraflagellar transport 54)
- Wdr35 (WD repeat domain 35)
- Ttc21a (tetratricopeptide repeat domain 21A)
